Organism: Danio rerio
Source: Gene Ontology annotations
Aspect: molecular function
Evidence codes: IBA biological aspect of ancestor; IEA electronic annotation; ISS sequence or structural similarity

Genes annotated directly (2):
- got2a (glutamic-oxaloacetic transaminase 2a, mitochondrial): enables, IEA; ISS; IBA
- got1l1 (glutamic-oxaloacetic transaminase 1 like 1): enables, IEA; IBA

GO term: L-aspartate:2-oxoglutarate transaminase activity
Catalysis of the reaction: L-aspartate + 2-oxoglutarate = oxaloacetate + L-glutamate.
Identifier: GO:0004069
Synonyms: L-aspartate:2-oxoglutarate aminotransferase activity
Parent terms: is a amino acid transaminase activity
